L-cysteine:2-oxoglutarate transaminase activity
Bos taurus, Gene Ontology annotations

Catalysis of the reaction: L-cysteine + 2-oxoglutarate = 2-oxo-3-sulfanylpropanoate + L-glutamate.

Identifier: GO:0047801
Synonyms: cysteine transaminase activity; L-cysteine:2-oxoglutarate aminotransferase activity
Parent terms: is a amino acid transaminase activity
Aspect: molecular function
Evidence codes: IBA biological aspect of ancestor; IEA electronic annotation; ISS sequence or structural similarity

Genes annotated directly (2):
- GOT1 (glutamic-oxaloacetic transaminase 1): enables, IEA; ISS
- CISD1 (CDGSH iron sulfur domain 1): enables, IEA; ISS; IBA
